hamartoma
Xenopus laevis, Alliance of Genome Resources disease annotations

A benign neoplasm characterized by disorganized tissue formed by a mixture of cells native to a particular anatomical location.

Identifier: DOID:3462
Synonyms: hamartomas; hamartomatous polyp
Parent terms: is a benign neoplasm
Child terms with annotated genes: hamartoma syndrome (20); congenital heart defects, hamartomas of tongue, and polysyndactyly (1); multiple benign circumferential skin creases on limbs (4); Pallister-Hall syndrome (4)
Evidence codes: IEA electronic annotation

Associated genes (9):
- actb.L (actin, beta L homeolog): implicated via orthology, IEA based on ACTB (Hsa)
- actb.S (actin, beta S homeolog): implicated via orthology, IEA based on ACTB (Hsa)
- bmpr1a.L (bone morphogenetic protein receptor type 1A L homeolog): implicated via orthology, IEA based on BMPR1A (Hsa)
- bmpr1a.S (bone morphogenetic protein receptor type 1A S homeolog): implicated via orthology, IEA based on BMPR1A (Hsa)
- hmga2.L (high mobility group AT-hook 2 L homeolog): implicated via orthology, IEA based on HMGA2 (Hsa)
- hmga2.S (high mobility group AT-hook 2 S homeolog): implicated via orthology, IEA based on HMGA2 (Hsa)
- mif.L (macrophage migration inhibitory factor L homeolog): marker via orthology, IEA based on MIF (Hsa)
- smo.L (smoothened, frizzled class receptor L homeolog): implicated via orthology, IEA based on SMO (Hsa)
- smo.S (smoothened, frizzled class receptor S homeolog): implicated via orthology, IEA based on SMO (Hsa)

Further genes annotated to more specific terms (29):
ifng.L, tsc2.L, flna.L, akt1.S, ifng.S, sec23b.L, tsc1.L, flna.S, mmp9.2.L, mmp9.S, wdpcp.L, gli2.L, pik3ca.L, mapre2.L, pik3ca.S, tsc2.S, bmp4.S, tubb.L, tsc1.S, tubb.S, mmp9.2.S, pten.L, gli3.L, bmp4.L, gli2.S,
akt1.L, pten.S, gli3.S, mapre2.S
